GeneRIF Biological Term Annotations
Organism: Homo sapiens
Source: Harmonizome
Statements describing functions of genes distilled from biomedical publications

prevailed: BAX, NAT2, PTPN11, SERPINA1
readilyreleasable: NR5A1, SOAT1
fassoluble: FAS, FASLG
cytl1: ANKRD7, CCR2, CYTL1
ndr12: CCND1, RASSF1, STK38, STK38L, STK4
promotertargeting: INS, SYT8
misnomer: CFTR, SPINK1
mpf: CCNB1, IGF1, MSLN, XIAP
interleukin17f: CXCL8, IL17F, IL17RC
rs4986938: ESR1, ESR2
autocleavage: ASPG, CORIN, ESPL1, GPC1, PPP2R2A, TXNL4A
phototherapy: MIR21, MTOR, RETN, SMAD7, TNFRSF1A, TP63
nocodazoleinduced: ARHGEF2, PLK1, RHOA, TOPORS
marrowmesenchymal: ABCB1, CDKN1A, IGF1R, TP53
artd8: DTX3L, IRF1, PARP14, PARP9
nsgnl3l: GNL3, SMARCA4, TERT
cip150: GJA1, RIC1
park10: HIVEP3, PARK10, RNF11
dab: CES1, CES2, DAB2
anemiabrca: FANCB, FANCL
c224t: CTSD, F5, NEFL
factorcofilin: CFL1, DSTN
dhhc6: ZDHHC5, ZDHHC6, ZDHHC8
sdf1567: CXCL12, CXCR3
r197l: CLCF1, CNTFR
colicontaining: BECN1, UVRAG
v1br: AVPR1B, CRHR1
ndhpfh: HBD, HBG1
delta47: CACNA1A, ERG, IKZF1
mirna181c: AKT1, EGFR, MIR181C, MMP9
